Organism: Mus musculus
Source: Mouse Genome Informatics, Mammalian Phenotype annotations of single-gene genotypes

Genes whose perturbation gives this phenotype (1):
- Bmal1 (basic helix-loop-helix ARNT like 1): Bmal1<tm1Bra>/Bmal1<tm1Bra> PMID:16944268

Phenotype: decreased plasma anion gap
less than the normal interval between the sum of routinely measured cations minus the sum of the routinely measured anions in the blood; the anion gap = (Na+ + K+) - (Cl- + HCO3-) where Na- is sodium, K+ is potassium, Cl- is chloride, and HCO3- is bicarbonate; low anion gap is relatively rare but may occur from the presence of abnormal positively charged proteins, as in multiple myeloma
Identifier: MP:0005626
Synonyms: low anion gap; reduced plasma anion gap
Parent terms: is a abnormal plasma anion gap
